# myeloid cell enriched receptors and transporters (M4.3)

Organism: Homo sapiens
Source: Blood transcription modules (Li and others, 2014)

Genes (31):
CD1D, SIGLEC7, GPBAR1, CD86, SLC1A3, MTMR11, MPEG1, CLEC4A, SLC7A7, TLR8, RNASE6, CHST15, KCTD12, MYOF, SLC8A1, ASGR1, MS4A14, SECTM1, SIGLEC16, SULF2, MARCO, SLC15A3, LILRA1, TLR5, SLC24A4,
LRRC25, CD14, JAML, CCR1, IGSF6, SLC2A6
